GO term: cell redox homeostasis
Species: Xenopus tropicalis
Database: Gene Ontology annotations
Description: Any process that maintains the redox environment of a cell or compartment within a cell.
Identifier: GO:0045454
Parent terms: is a cellular homeostasis
Aspect: biological process
Evidence codes: IBA biological aspect of ancestor; IEA electronic annotation; ISS sequence or structural similarity

Genes annotated directly (2):
- sephs1 (selenophosphate synthetase 1): acts upstream of or within, ISS; IEA
- selenot (selenoprotein T): acts upstream of or within, ISS | involved in, IBA

Genes annotated directly: acts upstream of or within, IEA | involved in, IBA (5):
gsr krit1 txnrd1 txnrd2 txnrd3

Genes annotated directly: involved in, IBA (7):
prdx1, prdx2, prdx3, prdx4, prdx5, prdx6, txn2
